Organism: Arabidopsis thaliana
Source: Gene Ontology annotations
Aspect: molecular function
Evidence codes: IEA electronic annotation

Genes annotated directly (2):
- P5CS1 (delta1-pyrroline-5-carboxylate synthase 1): enables, IEA
- P5CS2 (delta 1-pyrroline-5-carboxylate synthase 2): enables, IEA

GO term: glutamate 5-kinase activity
Catalysis of the reaction: L-glutamate + ATP = L-glutamyl 5-phosphate + ADP + H+.
Identifier: GO:0004349
Parent terms: is a phosphotransferase activity, carboxyl group as acceptor; is a amino acid kinase activity
